Organism: Homo sapiens
Source: DisGeNET, all sources
Class: Finding

Score 0.1 to 0.3 (13):
BCHE CASR CFTR CPA1 FBP1 LAMB2 PRSS1 PRSS2 SPINK1 COLQ CTRC DMGDH ANO10

Disease: Abnormal enzyme/coenzyme activity
UMLS: C4022922
